# thymus

Organism: Mus musculus
Source: TISSUES (Jensen lab), knowledge channel; confidence from 1 to 5
Aspect: BrendaTissueOBO

A glandular structure of largely lymphoid tissue that functions especially in the development of the body's immune system, is present in the young of most vertebrates typically in the upper anterior chest or at the base of the neck, and tends to atrophy in the adult.

Genes annotated directly: confidence 4, UniProtKB-RC (266):
Ddx42 Ccr10 Shisa3 Utp14a Hmg20a Jagn1 Nqo2 Nudcd3 Krt8 Plbd2 Bad Tcf25 Vwa5a Stat1 Ccna2 Stat4 Uimc1 Zfp62 Ccl27a Rps16 Spon2 Limd2 Nlrc3 Uvrag Tmem167
Prss27 Tmbim6 Slc25a40 Zap70 Tuba1b Kctd20 Agap1 Jak3 Cwf19l2 Adam28 Zup1 Tifa Smg9 Litaf Rac1 Aff1 Clk3 Osbpl8 Cc2d1b Xpo7 Tcf7 Sdcbp Socs2 Ube2q1 Arpp21
Pcgf6 Hoxa2 Tnfsf14 Wdr12 Pdcd7 Pttg1ip Hsd17b12 Arhgap25 Txnrd1 Lgals3bp Ccl25 Hbb-bs Psma2 Incenp Col27a1 Marchf1 Rbm17 Pgap6 Satb1 Rhbdf1 Cd1d1 Ncaph2 Sp1 Phf11a Ccl27b
Nup210 Vdac1 Yars1 Ostn Cdc42se2 Dnttip1 Daxx Mpzl2 Ccl20 Rab32 Stat3 Sh3kbp1 Kdm2a Ptpn23 Upk3b Ccr9 Oser1 Gaa Tor3a Ep400 Rrp7a Clcn3 Fbrs Snx1 Zbtb18
Snx5 Ran Dap3 Morf4l2 Plaat3 Fem1b Pex26 Poglut2 Frat1 Icosl Gmps Dync2h1 Fignl1 Fkbp8 Slamf6 Krt4 Zbtb6 Pdcd10 Ints14 Tnfrsf18 Ube2i Il6st Twsg1 Fkbp9 Foxm1
Rps5 Psd4 Cyb561a3 Mospd2 Cep152 Pih1d1 Cert1 Fbf1 Prkrip1 Nfatc3 Emb Hnrnpa1 Dysf Nsf Fto Acer3 Ndufab1 Nde1 Dnah17 B4galt4 Pum3 Tmem229b Ash1l Rhot1 Socs3
Ppp1r3f Aptx Card11 Prpf40a Nup50 Rpl39 Actb Klk7 Ctdspl2 Gemin7 Ids Tmem68 Pias3 Zcchc2 Stk10 Txk Prrc2c Zdhhc6 Ddx20 Fbxl5 Eef2 Cd320 Pde12 Il21r Dazap2
Txndc9 Slc25a3 Krr1 Il17re Bltp1 Samm50 Bzw1 Pld4 Napa Aire Rorc Ndufv2 Dusp10 Pou2f3 Terf2ip Rnf170 Ciapin1 Ctr9 Rap2c Nmd3 Cmtm7 Tpt1 Slc9d1 Samd9l Spin1
Arid5a Il12rb2 Pcf11 Rpsa Mknk2 Dis3l Sir2l1 Hivep3 Lat Trp53inp1 Faim Rspry1 Pigm Ywhab Usp18 Glul Fbxw11 Ptprf Pcmtd2 Arl6ip5 Rad51ap1 Setd2 Anapc5 Gtf2e2 Cct5
Arhgef7 Tsn Skp1 Hectd1 Slc46a2 Paip2b Prpf19 Usp39 Gpi1 Plin4 Ndrg2 Neu2 Sik3 Cops8 Trp63 Treml4 Tuba1a Mydgf Cbfb Uevld Gba2 Sae1 Fastkd2 Ccng2 Ccl27al
Entpd7 Ikzf5 Mga Pmaip1 Psmb8 Mul1 Pus10 Ube2w H2az1 Susd2 Socs1 Mast3 Rpa1 Dpp9 Ccl27-2 Ccr4

Further genes annotated to more specific terms (15):
Txnrd2, Plcg1, Itk, Traip, Cd6, Tespa1, Tgtp2, Gpr65, Themis, Alyref, Hcls1, A3galt2, Gimap5, Tgtp1, Grb2

Identifier: BTO:0001374
Parent terms: is a lymphoid tissue; is a endocrine gland; part of thorax; part of immune system
Child terms with annotated genes: thymocyte (19)
